# CDK5

Organism: Homo sapiens
Source: Harmonizome dataset NURSA Protein-Protein Interactions
Set type: interacting protein
Association: protein-protein associations by co-occurrence of proteins in complexes recovered using IP-MS
Measurement: protein complex by immuno-precipitation followed by mass spectrometry

cyclin-dependent kinase 5. This gene encodes a proline-directed serine/threonine kinase that is a member of the cyclin-dependent kinase family of proteins. Unlike other members of the family, the protein encoded by this gene does not directly control cell cycle regulation. Instead the protein, which is predominantly expressed at high levels in mammalian postmitotic central nervous system neurons, functions in diverse processes such as synaptic plasticity and neuronal migration through phosphorylation of proteins required for cytoskeletal organization, endocytosis and exocytosis, and apoptosis. In humans, an allelic variant of the gene that results in undetectable levels of the protein has been associated with lethal autosomal recessive lissencephaly-7. Alternative splicing results in multiple transcript variants. [provided by RefSeq, May 2015] (NCBI Entrez Gene Database, 1020)

Genes (4):
SKP2, SKP1, GSTP1, CUL1

Link: http://www.ncbi.nlm.nih.gov/gene/1020
